Organism: Mus musculus
Source: Mouse Genome Informatics, Mammalian Phenotype annotations of single-gene genotypes

Genes whose perturbation gives this phenotype (8):
- Limk2 (LIM domain kinase 2): Limk2<whe>/Limk2<whe> PMID:26234751
- Map2k1 (mitogen-activated protein kinase kinase 1): Map2k1<tm2.1Chrn>/Map2k1<tm1.1Chrn> PMID:29590634
- Lztr1 (leucine-zipper-like transcriptional regulator, 1): Lztr1<em2Tumg>/Lztr1<+> PMID:39352760
- Rreb1 (ras responsive element binding protein 1): Rreb1<em1Rtpl>/Rreb1<+> PMID:32938917
- Rdns: Rdns/Rdns<+> PMID:26234751
- Ptpn11 (protein tyrosine phosphatase, non-receptor type 11): Ptpn11<tm7Bgn>/Ptpn11<tm7Bgn> PMID:19251646; Ptpn11<tm1Bgn>/Ptpn11<+> PMID:19251646
- Mmp2 (matrix metallopeptidase 2): Mmp2<tm1Ito>/Mmp2<tm1Ito> PMID:17400654
- Frem1 (Fras1 related extracellular matrix protein 1): Frem1<bat>/Frem1<bat> PMID:21507892

Phenotype: increased inner canthal distance
increased distance between the inner corners (medial canthi) of the eyes where the eyelids meet; may be present without or with ocular hypertelorism (where interpupillary distance is increased)
Identifier: MP:0030166
Synonyms: dystopia canthorum; increased distance between the inner canthi; increased distance between the medial canthi; increased inner intercanthal distance; increased intercanthal distance; telecanthus
Parent terms: is a abnormal canthus morphology
